Organism: Homo sapiens
Source: Gene Ontology annotations
Aspect: biological process
Evidence codes: IEA electronic annotation; IMP mutant phenotype

Genes annotated directly (2):
- GJA5 (gap junction protein alpha 5): involved in, IMP PMID:22247482; IEA
- RANGRF (RAN guanine nucleotide release factor): involved in, IMP PMID:21621375

GO term: regulation of bundle of His cell action potential
Any process that modulates the frequency, rate or extent of action potential creation, propagation or termination in a cardiac muscle cell of the bundle of His. This typically occurs via modulation of the activity or expression of voltage-gated ion channels.
Identifier: GO:0098905
Synonyms: regulation of bundle of His cardiac muscle cell action potential
Parent terms: is a regulation of cardiac muscle cell action potential
Regulates: regulates bundle of His cell action potential
